Organism: Homo sapiens
Source: Gene Ontology annotations
Aspect: biological process
Evidence codes: IDA direct assay; IMP mutant phenotype; ISS sequence or structural similarity

Genes annotated directly (13):
- EGF (epidermal growth factor): involved in, ISS
- SKI (SKI proto-oncogene): involved in, IDA PMID:15107821
- HES1 (hes family bHLH transcription factor 1): involved in, ISS
- PLAUR (plasminogen activator, urokinase receptor): involved in, IDA PMID:22984561
- FOXC1 (forkhead box C1): involved in, IMP PMID:26565916
- HMGB1 (high mobility group box 1): involved in, IDA PMID:11748232; IDA PMID:19223331
- TXN (thioredoxin): involved in, IDA PMID:11118054
- IGF1 (insulin like growth factor 1): involved in, IDA PMID:19654000
- SUMO4 (small ubiquitin like modifier 4): involved in, IDA (has input NR3C1) PMID:16236267
- PYHIN1 (pyrin and HIN domain family member 1): involved in, IDA PMID:16479015
- EDF1 (endothelial differentiation related factor 1): involved in, IDA PMID:10567391
- MMP9 (matrix metallopeptidase 9): involved in, IDA PMID:22984561
- SIRT2 (sirtuin 2): involved in, ISS

Further genes annotated to more specific terms (8):
NIBAN2, GTF2B, H1-0, RB1, GATA3, TRIM6, POU4F2, POU4F1

GO term: positive regulation of DNA binding
Any process that increases the frequency, rate or extent of DNA binding. DNA binding is any process in which a gene product interacts selectively with DNA (deoxyribonucleic acid).
Identifier: GO:0043388
Synonyms: up regulation of DNA binding; up-regulation of DNA binding; upregulation of DNA binding
Parent terms: is a positive regulation of binding; is a regulation of DNA binding
Child terms with annotated genes: positive regulation of transcription regulatory region DNA binding (10)
